Phyllomys brasiliensis: curated Gene Ontology annotations
Source: UniProt-GOA
Evidence codes: ISS sequence or structural similarity

mitochondrial inner membrane (cellular component, GO:0005743)
- MT-CYB (Cytochrome b): located in, ISS
